# Pracreatic beta cells, Islets

Organism: Mus musculus
Source: singleCellBase
Tissue: Islets

Markers, PMID 32182217 (5):
- Mafa (MAF bZIP transcription factor A)
- Ins1 (insulin I)
- Ins2 (insulin II)
- Ucn3 (urocortin 3)
- Slc2a2 (solute carrier family 2 (facilitated glucose transporter), member 2)

Papers: Sel1L-Hrd1 ER-associated degradation maintains β cell identity via TGF-beta signaling
